Early hemangioblast, Kidney
Homo sapiens, singleCellBase

Papers: Generation of Human PSC-Derived Kidney Organoids with Patterned Nephron Segments and a De Novo Vascular Network
Tissue: Kidney

Markers, PMID 31303547 (3):
- ETV2 (ETS variant transcription factor 2)
- SIX1 (SIX homeobox 1)
- FOXC2 (forkhead box C2)
